Organism: Mus musculus
Source: Enrichr library MGI Mammalian Phenotype Level 4 2024
Set type: genes associated with a phenotype
Resource: http://www.informatics.jax.org/

Genes (45):
Abcb4, Abcg2, Ace2, Actg2, Agr2, Akr1b10, Ap1m2, Bcl2l14, Bmal1, Btbd8, Cftr, Cldn15, Clmp, Ednrb, Entpd8, Epcam, F2r, Ffar2, Ffar3, Glp2r, Ier3, Il10, Kcne3, Lgals2, Lgr4,
Mir10b, Muc2, Nlrp6, Npr2, Pigr, Plet1, Pls1, Plvap, Rbks, Reg3g, Rnf186, Rnf20, Slc12a2, Slc34a2, Slc4a4, Slc5a1, Slc6a19, Tnf, Ttll3, Zic2

Gene set: Abnormal Intestine Physiology MP:0010155
